Organism: Homo sapiens
Source: LncTarD

Negatively regulated targets (1):
- KCNQ1OT1 (KCNQ1 opposite strand/antisense transcript 1): Epilepsy, transcriptional regulation, chemoresistance(+); PMID 31920517

Regulator (lncRNA or gene): miR-138-5p
